GO term: glucosylceramidase activity
Species: Drosophila melanogaster
Database: Gene Ontology annotations
Description: Catalysis of the reaction: D-glucosyl-N-acylsphingosine + H2O = D-glucose + N-acylsphingosine.
Identifier: GO:0004348
Parent terms: is a glycosylceramidase activity
Aspect: molecular function
Evidence codes: IBA biological aspect of ancestor; IEA electronic annotation; IGI genetic interaction; IMP mutant phenotype

Genes annotated directly (3):
- Gba1a (Glucocerebrosidase 1a): enables, IGI with Gba1b PMID:24020503; IEA; IBA
- Gba1b (Glucocerebrosidase 1b): enables, IMP PMID:31505865; IMP PMID:35857503; IEA; IBA
- CG33090 (uncharacterized protein): enables, IEA
